Organism: Mus musculus
Source: miEAA, miRWalk GO mature

microRNAs (4):
mmu-miR-758-3p mmu-miR-541-5p mmu-miR-425-5p mmu-miR-17-5p

microRNA set: GO0033089 positive regulation of t cell differentiation in thymus
